Set: Cross-presentation of particulate exogenous antigens (phagosomes)
Species: Homo sapiens
Database: Harmonizome dataset Reactome Pathways 2014
Link: http://www.reactome.org/PathwayBrowser/#/R-HSA-1236973
Set type: pathway

Genes (8):
- CD36 (CD36 molecule (CD36 blood group))
- CYBA (cytochrome b-245 alpha chain)
- CYBB (cytochrome b-245 beta chain)
- ITGAV (integrin subunit alpha V)
- ITGB5 (integrin subunit beta 5)
- NCF1 (neutrophil cytosolic factor 1)
- NCF2 (neutrophil cytosolic factor 2)
- NCF4 (neutrophil cytosolic factor 4)
